CAPAN1
Homo sapiens, Harmonizome dataset CCLE Cell Line Gene CNV Profiles

Set type: cell line
Association: gene-cell line associations by copy number variation of gene across cell lines
Measurement: copy number variation by microarray

High copy number (1760):
CPEB3, PCNP, NFKBIZ, PDCL3P4, PARD3B, TRMT10C, CEP97, ZBTB11-AS1, BTAF1, ZBTB11, NXPE3, RPL24, LOC152225, ZPLD1, KANSL1-AS1, TNKS2, PPP1R3C, FGFBP3, PCGF5, KANSL1, LINC00696, DUSP7, ELP6, PTH1R, MIR1226,
MYL3, NRADDP, CCDC12, CSPG5, GPR62, RRP9, PCBP4, ACY1, ABHD14A, PARP3, ABHD14B, RPL29, DCAF1, RBM15B, MANF, GRM2, TEX264, IQCF6, IQCF4P, IQCF5, IQCF3, IQCF1, ABHD14A-ACY1, IQCF2, MIR4787,
C3orf18, HEMK1, CISH, MAPKAPK3, RBM5-AS1, NAA80, HYAL3, IFRD2, ZMYND10, NPRL2, HYAL1, CYB561D2, TMEM115, TUSC2, HYAL2, MST1R, MON1A, RBM6, MIR138-1, ABHD5, SETD2, TOPAZ1, PRKCD, CACNA1D, SNRK-AS1,
SNRK, ANO10, GNAI2, LSMEM2, SEMA3B, TKT, DCP1A, POMGNT2, GASK1A, DHX30, POC1A, ALAS1, TWF2, TLR9, SP140L, TBC1D23, NIT2, MIR3921, ABI3BP, OR5H6, CDC50CP, SENP7, TOMM70, LNP1, COL8A1,
ARB2BP, IMPG2, TMEM45A, ST3GAL6-AS1, CPOX, CLDND1, GPR15, OR5K2, OR5K3, OR5K1, OR5K4, OR5H15, OR5H14, OR5AC2, OR5H1, ARL6, CRYBG3, RIOX2, ST3GAL6, CHDH, ACTR8, SELENOK, USP19, QARS, DALRD3,
WDR6, MIR425, NDUFAF3, MIR191, IMPDH2, P4HTM, QRICH1, NICN1, CCDC71, LAMB2, LAMB2P1, KLHDC8B, CIMIP7, AMT, TCTA, OR5H2, WNT5A, ITIH1, GLT8D1, SNORD19, SNORD69, NEK4, GNL3, SNORD19B, SPCS1,
HECTD2-AS1, HECTD2, BAP1, MIR135A1, GLYCTK, MIRLET7G, WDR82, LRRC37A, KIF9, DNAH1, IL17RB, PHF7, NISCH, SEMA3G, TNNC1, MIR564, TMEM42, ZDHHC3, LARS2-AS1, TGM4, LIMD1, LIMD1-AS1, KIAA1143, KIF15, ZNF501,
ZNF502, XCR1, LARS2, CXCR6, CCR1, RTP3, CCR2, CCR3, CCR5, EXOSC7, CDCP1, CLEC3B, CCRL2, LTF, TMEM158, RAD54L2, ARL17B, APRG1, RBM5, SACM1L, APEH, MST1, GOLGA4, CDHR4, RNF123,
AMIGO3, GMPPB, INKA1, MIR5193, UBA7, IP6K1, CAMKV, TRAIP, NBEAL2, DAG1, CACNA2D2, PTPN23, RASSF1, ZNF35, ZNF660, ZNF197, TCAIM, ZNF445, FYCO1, DOCK3, FBXW12, TREX1, CCDC51, PLXNB1, TMA7,
ATRIP, SLC38A3, GNAT1, SEMA3F, RFT1, STIMATE-MUSTN1, STIMATE, MUSTN1, ITIH3, ITIH4, SEC22C, SS18L2, VIPR1, LYZL4, HIGD1A, ZBTB47, CYP8B1, ACKR2, NKTR, ZNF662, KRABD1, KLHL40, CCDC13-AS1, CCDC13, HHATL,
MIR128-2, FILIP1L, CMSS1, PPM1M, HSP90AB4P, MINDY2, SLTM, GABRR3, ARIH2, ARIH2OS, SLC25A20, DCBLD2, BSN-DT, BSN, CAMP, MIR4443, CDC25A, C3orf62, MIR4271, IHO1, ZNF589, CACNA2D3-AS1, LRTM1, MAP4, MIR711,
COL7A1, TMEM89, SLC26A6, MIR4793, CELSR3, UQCRC1, UCN2, PBRM1, KLHL18, CCR9, SLC6A20, CRIPTO, LRRC2, ALS2CL, TMIE, PRSS50, LOC100132146, ESRG, PFKFB4, PRSS42P, ZKSCAN7, ERC2-IT1, STAB1, NT5DC2, UQCC5,
DCLK3, EPM2AIP1, LRRFIP2, TRANK1, MLH1, CCK, FAM81A, ZNF280D, KIF9-AS1, GCNT3, AQP9, GTF2A2, ALDH1A2, BNIP2, RNF111, MIR2116, LDHAL6B, NCKIPSD, ADAM10, LINC00879, SPINK8, NME6, IP6K2, USP4, RHOA,
C2CD4A, MNS1, TEX9, C2CD4B, CACNA2D3, PDE12, SPATA12, STAC, TASOR, CCDC66, LZTFL1, SMARCC1, RFX7, EIF1B, SHISA5, VILL, MIR26A1, FOXB1, RPL14, ENTPD3, ZNF620, ZNF621, ZNF619, ENTPD3-AS1, ARL17A,
CCNB2, SLC22A13, SLC22A14, MYD88, OXSR1, ACAA1, MYO1E, DLEC1, PLCD1, ASB14, GPX1, NSUN3, LOC145783, ARPP21, PRKAR2A, HESX1, IL17RD, LINC02210, LOC644172, ARF2P, MOBP, MIR190A, MGC15885, LIPC, LACTB,
RPS27L, APPL1, SNORA6, SNORA62, RPSA, TRAK1, CSRNP1, WDR48, SLC25A38, XIRP1, GORASP1, TTC21A, CX3CR1, CCR8, UBP1, VPS13C, DHFR2, PDCD6IP, ARHGEF3-AS1, ADGRG7, TFG, DENND6A, ARF4, PSMC3IP, COASY,
MLX, HSD17B1, ACVR2B-AS1, ACVR2B, XYLB, SCN10A, EXOG, SCN5A, TUBG1, PLEKHH3, CCR10, TUBG2, RSL24D1, NEDD4, USP3-AS1, FBXL22, CIAO2A, SCN11A, APH1B, CA12, RAB8B, MIR628, PIERCE2, DNAAF4, RETREG3,
SPPL2C, MAPT-AS1, MAPT-IT1, POLR2M, MYZAP, GCOM1, PIGB, CCPG1, DNAAF4-CCPG1, LINC00926, TCF12, DAPK2, TLN2, RAMP2-AS1, RAMP2, VPS25, WNK4, COA3, CNTD1, TPM1, MIR5189, ZFPM1, CLASP2, STX19, CYBA,
IL17C, MVD, BANP, MIR3938, NAGLU, LOC400548, CIBAR2, LINC00311, LOC727710, MIR5093, ITGA9, CNTNAP1, EIF1B-AS1, USP3, MYRIP, ZNF469, DNAH12, STH, PYGO1, PRTG, ULK4, NBR2, RAB27A, CGNL1, KLHDC4,
ASB16, ASB16-AS1, HROB, TMUB2, SLC4A1, ATXN7L3, UBTF, COX4I1, PTGES3L, IFI35, PSME3, AARSD1, RND2, PTGES3L-AARSD1, RUNDC1, VAT1, RPL27, AOC2, BECN1, AOC3, AOC4P, G6PC1, LINC00671, FAM215A, CD300LG,
MAP1LC3B, C16orf95, KCTD6, ACOX2, FBXO31, PDHB, SLC7A5, JPH3, CA5A, CTNNB1, ARL13B, MTVR2, DGKE, MIR3614, TRIM25, ARHGEF3, DHX58, NKIRAS2, RAB5C, DNAJC7, CNP, HSPB9, KAT2A, HCRT, GHDC,
KCNH4, MIR5010, SNAI3, SNAI3-AS1, ZDHHC7, HGF, RNF166, MAF, SLMAP, KIAA0513, EZH1, FLNB, COIL, MIR4722, CLMB, MIR1910, CTU2, ABHD6, DNASE1L3, GINS2, RPP14, GSE1, ARL4D, MIR2117, HERC1,
C17orf67, FAM107A, CRISPLD2, LRRC37A4P, CRHR1, FAM3D, LOC100287036, PXK, ICE2, FAM171A2, GRN, EMC8, ITGA2B, SLC25A39, LSM12, TMEM101, NAGS, G6PC3, MIR3182, PYY, PPY, HEXIM1, HEXIM2, EPHA6, DYNLRB2,
SPATA2L, SPATA33, CHMP1A, CDK10, PABPN1L, TRAPPC2L, ZNF385C, ATP6V0A1, LOC400558, LINC00304, ACSF3, CDT1, APRT, SNORD68, DPEP1, SPG7, GALNS, SCPEP1, AKAP1, CPNE7, ANXA2, HSBP1, RPL13, FOXF1, PIEZO1,
FENDRR, MTHFSD, FOXL1, FOXC2, FLJ30679, RNF126P1, ANKFN1, NOG, SLC22A31, CDH15, ZNF778, KLHL36, COTL1, ETV4, ARHGAP27, MEOX1, HSDL1, DNAAF1, ERC2, GPATCH8, FZD2, RUNDC3A, HDAC5, HIGD1B, GJC1,
LOC146513, CFAP97D1, LINC00917, MPP2, SOST, DUSP3, MPP3, ZCCHC14, FMNL1, ACBD4, CCDC200, TMEM106A, EFTUD2, KIF18B, C1QL1, GFAP, DNAAF19, STAT5A, STAT5B, PCTP, DHX8, KCNG4, TAF1C, ADAD2, CFAP20DC,
ODAD4, KRT9, KRT14, CBFA2T3, OSGIN1, MLYCD, HSD17B2, USP10, MEAK7, WFDC1, MIR511, MBTPS1, NECAB2, MRPL45P2, MAPT, LOC100129617, DBF4B, ADAM11, MAP3K14, NBR1, NMT1, SPATA32, MAP3K14-AS1, DCAKD, TMEM100,
SEMA3E, VPS9D1-AS1, VPS9D1, WNT3, RPRML, MIR5089, WNT9B, GOSR2, PROS1, KLHL11, KLHL10, ACLY, KRT16, LINC00974, KRT17, KRT42P, KRT15, KRT13, KRT19, EIF1, SLC38A8, PCLO, SDR42E1, PLEKHM1, ATP2C2,
URAHP, GAS8-AS1, PRDM7, DBNDD1, MYL4, PTPRN2, IRF8, MMD, TOM1L1, COX11, CCDC43, MEIOC, ANKRD11, LINC00910, SEMA3A, KRTAP4-11, KRTAP9-9, KRTAP4-12, KRTAP9-4, KRTAP9-1, KRTAP4-1, KRTAP4-3, KRTAP4-2, KRTAP4-5, KRTAP4-4,
KRTAP4-6, KRTAP4-9, STAT3, CAVIN1, SPIRE2, KRT23, KRTAP17-1, KRTAP16-1, KRT37, SEMA3D, KRT31, KRT36, LOC100505782, KRT32, KRT35, KRT38, ZNF276, KRT20, UNC13C, NT5C3B, HAP1, GAST, MPHOSPH6, AFG3L1P, KRT33B,
KRT33A, GJD3, PSMA6, EFCAB13, HLF, STXBP4, CDC27, CACNA2D1, CDK5R2, CHPF, MIR3132, ASIC4, KRTAP2-1, KRTAP2-2, KRTAP2-3, KRTAP1-1, KRTAP1-3, KRTAP1-5, KRTAP3-2, KRTAP3-3, KRT40, KRTAP3-1, KRT39, MIR4268, WNT6,
WNT10A, KRT12, FANCA, MIR5702, FKBP10, JUP, P3H4, DES, GMPPA, SPEG, TOP2A, MIR4720, PTH2R, GAN, PLCG2, ABCB6, CENPBD1P, PRSS46P, SLC16A14, SP140, KRTAP2-4, LINC02089, MIR4776-2, MIR4776-1, CENPN,
NME2, NME1-NME2, NME1, ATMIN, C16orf46, GCSH, CMC2, DRC4, CDC6, ITGB3, LINC01963, MIR4439, H3P6, MIR3131, CRYBA2, CFAP65, IHH, LOC100129175, FEV, LINC00608, MIR375, BARD1, CYP27A1, PRKAG3, TMEM198,
ATG9A, SLC4A3, DNPEP, TNS4, TBKBP1, TBX21, NYAP2, MC1R, TCF25, KRT10, KRT10-AS1, KRT28, RHBDD1, LOC646736, BCO1, LOC100130451, NHEJ1, SLC23A3, ZFAND2B, RETREG2, CNPPD1, COL4A4, TUBB3, CNOT9, SP110,
CDH13, IKZF2, CXCR1, KPNB1, RARA, NPEPPS, RESP18, MREG, KCNE4, UTP18, TMEM169, MARCHF4, XRCC5, KRTAP4-8, DEF8, MRPL10, OSBPL7, SCRN2, LRRC46, SP6, PLCD3, TTLL4, STK36, RNF25, MIR153-1,
STK16, DNAJB2, GLB1L, ANKZF1, PTPRN, TUBA4A, TUBA4B, PLCD4, ZNF142, BCS1L, OBSL1, INHA, STK11IP, DNER, GPBAR1, AAMP, PNKD, ARPC2, CATIP, TMBIM1, PECR, IGFBP4, MIR5703, KRT27, KRT26,
KRT25, WDFY1, SCG2, MRPL44, AP1S3, SERPINE2, FAM124B, IRS1, KIF2B, PIKFYVE, CPS1-IT1, IDH1-AS1, IDH1, PKD1L2, MAP2, SLC11A1, VIL1, CTDSP1, MIR26B, USP37, UNC80, KRT24, KRT222, TRIP12, ABCA12,
CXCR2, CCR7, SMARCAL1, MFF, MYL1, RPE, ACADL, KANSL1L, PID1, VWC2L-IT1, FN1, FZD7, CTDSPL, SUMO1, ORC2, CUL3, NIF3L1, SLC19A4P, LINC00607, CCL20, LANCL1, FBXO36, AGFG1, CXCR2P1, RUFY4,
MBTD1, TNP1, CPS1, ZC3H18, CCNYL1, MIR4775, FZD5, PLEKHM3, IGFBP2, RPL37A, CRYGB, CRYGC, CRYGD, IGFBP5, CRYGA, LOC100507443, KCTD18, SPHKAP, WIPF2, CMIP, ATIC, RAPGEFL1, MSL1, VWC2L, SP2,
CDK5RAP3, FEZF2, PNPO, PRR15L, SGPP2, MRC1, CASP8, SNORD70, CLK1, PPIL3, FLACC1, COL4A3, MIR152, COPZ2, MIR1203, SNX11, SLC19A3, PTPRG-AS1, NR1D1, LOC200726, MIR3130-1, MDH1B, MIR3130-2, FASTKD2, CPO,
DYTN, METTL21A, CREB1, SGO2, AOX1, TNS1, MIS18BP1, SPATS2L, CASC3, LOC100507140, BZW1, AOX2P, KRT34, FARSB, EPHA4, SNORD11, SNORD11B, SNORD127, KRTAP4-7, FKBP3, CEP15, TMEM237, ALS2, PRPF39, SMARCE1,
FANCM, KLHL28, STRADB, TRAK2, CASP10, CBX1, NFE2L1, MIR548F2, EEF1B2, SNORA41, SNORD51, CMKLR2, ZDBF2, ACSL3, MUC12, CLDN12, GTPBP10, ADAM23, MIR2355, KLF7, DORIP1, MOGAT1, LINC00698, NOP58, NDUFS1,
INO80D, TOGARAM1, DNM1P41, KRTAP9-2, UFSP1, SRRT, TRIP6, EPHB4, SLC12A9, ACHE, AP5M1, MPP4, CDK15, CFLAR-AS1, MUC17, CFLAR, NDUFB3, DAW1, AGBL1-AS1, MIR4706, LOC100506321, CHURC1, GPX2, RPL10L, RAB15,
MIR4708, FUT8-AS1, AKAP5, ZBTB25, CYP20A1, STEAP1, DPY19L2P4, TEX21P, ZBTB1, SPTB, HSPA2, ICOS, CD28, CTLA4, MTHFD1, PLEKHG3, PPP1R36, CA10, MIR5692A1, HYCC2, FERMT2, CFAP69, GNPNAT1, ERO1A, PSMC6,
STYX, SAMD9, CARF, BRCA1, LINC00520, RPL13AP3, TBPL2, ATG14, KTN1, KTN1-AS1, SATB2-AS1, ACSF2, RSAD1, CHAD, CACNA1G-AS1, EPN3, MYCBPAP, SPATA20, MAIP1, TYW5, C2orf69, FTCDNL1, LRRC59, FSCB, MTERF1,
AKAP9, CYP51A1, GOLGA6L4, GCSHP3, DDHD1, MIR10A, HOXB4, HOXB5, PTGER2, STEAP2, LOC440300, CATSPERT, GOLGA2P7, GOLGA6L6, MGC16142, RBM48, CCDC140, EXOC5, LRRD1, SPAG9, GATAD1, ANKIB1, KRIT1, PEX1, POP7,
MIR4515, TM6SF1, DLGAP5, LGALS3, FBXO34, FNTB, MAX, CHURC1-FNTB, FUT8, FZD1, MAGI1-AS1, MRPL27, EME1, RAPH1, ABI2, WDR89, GNB2, GIGYF1, PILRB, TFR2, PCOLCE, MOSPD3, ACTL6B, CDK14, DIRC3,
SAP25, LRCH4, PCOLCE-AS1, FBXO24, HOXB1, SAMD9L, AGFG2, LOC284080, ANKRD40, LUC7L3, ABCC3, WFIKKN2, SATB2, ESR2, SCARNA5, SCARNA6, ATG16L1, HEPACAM2, HOXB-AS3, HOXB6, HOXB7, HOXB8, PTGDR, MIR1471, COPS7B,
NPPC, PDE6D, MIR196A1, HOXB9, PTMA, PMS2P1, SPDYE3, SP100, HOXB2, HOXB3, NID2, PAX3, RORA, SYCE1L, TFPI2, GNGT1, PELI2, TXNDC16, LINC00052, PILRA, MAPK1IP1L, SPACDR, MEPCE, PPP1R35, TSC22D4,
NYAP1, ZCWPW1, RAMAC, C15orf40, BTBD1, GPC2, PVRIG, THRA, COPS6, TRAPPC14, CNPY4, GAL3ST4, CASTOR3P, STAG3, MBLAC1, MIR4658, LAMTOR4, TAF6, AP4M1, MIR93, MIR106B, MCM7, MIR25, XYLT2, KCNH5,
LOC100506172, GNG11, SGPP1, L3HYPDH, GPR135, CCDC198, NAA30, SYNE2, JKAMP, KIAA0586, PPP2R5E, MIR5580, DACT1, GPR137C, USP40, NBEAL1, VPS50, WDR12, GPHB5, HCCAT5, FRMD6-AS1, TOB1-AS1, TOB1, MSL3B, HJURP,
HOXB13, PRAC2, PRAC1, MIR3185, ARMC9, MIR5001, ZKSCAN1, SIX6, B3GNT7, C14orf39, MIR4777, TIMM9, TOMM20L, TMEM260, SAG, ZNF3, ZSCAN21, DGKD, SIX1, UGT1A1, LOC100286922, EIF4E2, OTX2, GOLGA6L5P, OTX2-AS1,
NEU2, INPP5D, NGEF, GOLGA8CP, PSMD1, HTR2B, C2orf72, SPATA3, SPATA3-AS1, LOC151475, LOC151484, GPR55, CAB39, CNIH1, GMFB, CDKN3, SPP2, CGRRF1, RTRAF, ARL4C, SNORC, MIR4308, EPO, SAMD4A, CSF3,
GCH1, FAM133B, DLX3, DLX4, ITGA3, MIR548Y, LINC00471, MIR4652, MIR489, MIR653, NUCLEOLIN, NMUR1, SNORD82, SNORA75, SNORD20, CALCR, TTLL6, NRP2, CALCOCO2, ATP5MC1, DAAM1, GIP, SNF8, UBE2Z, IGF2BP1,
PSMD7, MED24, RHOJ, BNC1, HDGFL3, BET1, ZAN, TMEM92, BMP4, PSMA3, ARID4A, PSMA3-AS1, ABHD12B, PYGL, SERTAD4BP, CCDC175, DHRS7, PCNX4, SNTN, C3orf49, THOC7, AZGP1P1, AZGP1, PPM1A, MGC72080,
TMX1, LINC00640, PHOSPHO1, FLJ40194, GNGT2, ABI3, B4GALNT2, TRMT5, PGAP1, HERC2P3, WDHD1, SOCS4, SIX4, TIGD1, MIR9-3, RTN1, LINC00928, MIR9-3HG, RHCG, ITM2C, SYNPR, CDK6, SH3GL3, ACTR10, KBTBD8,
UBE2Q2P16, ATP5MF, CPSF4, MIR5688, MIR4269, MIR4272, ATXN7, ASNS, LRIG1, MIR4719, ATP5MF-PTCD1, GABARAPL2, PTCD1, BUD31, NDUFA10, GLG1, ADAT1, PSMD3, GSDMA, PRICKLE2-AS3, TMEM170A, GJC3, TRIM4, OR2AE1, DNAJB3P,
MRPS11, MRPL46, UGT1A3, LOC150935, CDC50B, CHST6, SLC38A6, PEX11A, PLIN1, MIR5692C2, CYP3A43, CYP3A4, C2orf66, PDK4, PON1, SAMD14, SGCA, H1-9P, PPP1R9B, COL1A1, SYNPR-AS1, SYT16, CCDC150, LOC100130452, MNAT1,
LRP1B, MESP1, MESP2, WDR93, MIR5094, ANPEP, ARPIN, ARPIN-AP3S2, AP3S2, PSMD6-AS2, NMB, LINC00933, WDR73, TEX44, PP14571, MIR149, FRMD6-AS2, FRMD6, CHRNG, CHRND, ABHD2, ECEL1, RLBP1, FANCI, ALPI,
POLG, PRSS56, ZKSCAN5, ZNF394, PON2, PON3, ASB4, ZNF789, MIR548AP, MAGI1, MIR2467, BHLHA15, MGC16025, TICRR, LMTK2, CACNA1G, CTRB2, TERF2IP, KARS1, ZSCAN2, SCAND2P, DET1, NPTX2, VPS33B, SV2B,
MIR4786, OR6B2, OR6B3, PRR21, DMAC2L, MTERF4, CDKL1, MAP4K5, SLC25A26, COPS9, OTOS, PDAP1, ATL1, SAV1, MIR1179, MIR3529, MIR7-2, AEN, TMEM225B, ZSCAN25, CYP3A5, ISG20, CYP3A7, PDK2, CYP3A7-CYP3A51P,
STK17B, ADAMTS9, PRICKLE2-AS2, ZNF655, LRRC3C, ZBED8L, LINC00648, PSMD6, LINC00994, PRICKLE2-AS1, UGT1A9, UGT1A4, UGT1A5, UGT1A6, UGT1A7, UGT1A10, UNC45A, HDDC3, MAN2A2, FES, FURIN, PRC1, PRC1-AS1, RCCD1, NGFR,
MARS2, DUSP28, LOC200772, GTF3C3, ARMH4, NIN, RNPEPL1, CAPN10, GPR35, NUDT7, SNAPC1, HIF1A-AS2, SUCLG2, ACKR3, PPP1R7, TRIM9, ZNF652, MOB4, HSPD1, HSPE1-MOB4, HSPE1, PHB1, COQ10B, SF3B1, GPC1,
ANKMY1, EFHD1, ACAN, GBX2, MFGE8, HAPLN3, UBE2Q2P1, ZFP1, NTRK3-AS1, LDHD, ARPC1A, BRI3, DNAH7, ARPC1B, TECPR1, MIR4263, KIF7, TAC4, FLJ45513, KAT7, RFWD3, SLC35F4, MLKL, FA2H, WDR59,
ZNRF1, MIR3609, BLM, TMEM130, BABAM2-AS1, SEPTIN2, ADAMTS18, L2HGDH, MIR4441, UGT1A8, ALPK3, ORMDL3, TWIST2, FLJ43879, PRICKLE2, EFL1P1, HTR1F, AGXT, MAB21L4, NXPH3, RFTN2, MIR4273, SKAP1, SNED1, DYNC1I1,
AQP12B, PDE8A, TRPM8, LINC00960, FRG2C, DRC11, HIF1A, ANO7, PASK, SEC11A, AGBL1, HDLBP, ASB18, POLE2, AGAP1, MYH16, KLHL25, MIR1276, FAM174B, SLC39A10, KPNA7, CTRB1, ADAMTS9-AS2, PPP1R9A, NTRK3,
LINC01588, CCDC121, STK25, LINC01599, VCPKMT, SOS2, ARF6, SLC28A1, ASB1, LRR1, TAC1, RPS29, SLC35B1, RBKS, MRPL33, CRTC3, ZNF592, SUPT7L, MDGA2, CFDP1, SPOP, BOLL, GABARAPL3, AQP12A, MIR1324,
PLCL1, LOC100507217, HECW2, PRSS45P, SH3BP4, PRKCH, BAIAP2L1, MIR4307, ANKRD44, STAT1, BCAR1, FAM86DP, LINC03033, C15orf32, GPN1, ST8SIA2, IFT54, RBM44, ZNF654, C3orf38, TAFA1, LRRFIP1, LINC00930, LINC01107, IDH2,
FARP2, RGMA, P2RY13, SMURF1, RPL36AL, MGAT2, DNAAF2, NGRN, FAM117A, SLC4A1AP, MIR4440, ZNF710, ZNF774, GSDMB, DLX5, MIR3175, KLHDC1, DLX6, DLX6-AS1, SDHAF3, RAB11FIP5, CADM2-AS2, NABP1, EGR4, CLEC3A,
COL6A3, LETR1, LINC00924, KCNJ13, FAM117B, SIAH2, NOVA1, SPATA31H1, ZNF512, TRRAP, LINC00923, NEMF, KLHDC2, RAMP1, TTLL13, GDPGP1, CIB1, SEMA4B, LOC643387, HES6, BABAM2, MLPH, PRLH, RAB17, GPR87,
GPR171, P2RY14, SLCO3A1, SNX17, TMEM14EP, P2RY12, HDAC4, MBNL1-AS1, STAT4, NEMP2

Low copy number (757):
ADGRG2, BAGE, FYN, MTRES1, BTBD3, SEL1L2, ISM1-AS1, NDUFAF5, ESF1, TASP1, CYLD, SALL1, NKX2-2, XRN2, NKX2-4, OTOR, SNRPB2, MIR3192, CST4, RBBP9, CSTL1, POLR3F, CST2, CST8, CST9,
CST13P, NXT1, CST3, GGTLC1, SMIM26, SEC23B, UBTD2, NCOR1P1, MIR663A, MIR663AHG, LOC100134868, FAM182A, CST11, CST1, CST9L, ADAM7, SPANXN3, CBLN1, C16orf78, SSBP2, QRSL1, CRYBG1, LAMP5, HAO1, BMP2,
TMX4, ISM1, SNAP25, ANKEF1, SESN3, FUBP3, NOD2, TOX3, CNEP1R1, ADCY7, SNX20, HEATR3, LINC00919, BRD7, GPR6, DDO, SLC22A16, AMD1, GTF3C6, RPF2, SLC60A2, TRAF3IP2, TRAF3IP2-AS1, SEC63, SHPRH,
NAA20, INSM1, FAM182B, NANP, VSX1, CST7, ACSS1, LOC284798, NINL, PAX1, ENTPD6, ZNF337, KIZ, LINC01432, LINC00851, DZANK1, FLJ33581, KAT14, GZF1, NAPB, ZNF133, PET117, THBD, SSTR4, CD93,
LINC00656, LINC00261, LOC100270804, LINC00652, MGME1, OVOL2, SNORD17, SNX5, ABL1, APMAP, CDC40, ADRA2C, HGFAC, HAUS3, MXD4, MIR4800, MIR943, LRPAP1, LOC100133461, HTT-AS, ASPNAT, NICOL1, SLC75A1, SH3BP2, FAM229B,
CCN6, TUBE1, RFPL4B, TMEM128, LYAR, OTOP1, LINC00955, PDSS2, CETN4P, BBS12, SPRY1, XTBD1, SEC24A, CDKL3, SAR1B, MIR3661, DDX46, UBE2B, CAMLG, C5orf24, LINC02900, MACROH2A1, DCANP1, TIFAB, CXCL14,
NEUROG1, IL9, GINS1, NUDT6, FGF2, LECT2, CRNKL1, LOC100129917, SLC49A3, MYL5, ATP5ME, FIGN, PAPLN, BEND3, RTN4IP1, ABCA11P, LOC339593, MKKS, WDR64, PCBD2, MIR4461, SCARNA22, NELFA, LINC02911, CEP57L1,
SESN1, CNOT10, REV3L, ZBTB24, CD164, PPIL6, SMPD2, MICAL1, GSTM2P1, CDK19, SLC16A10, NR2E1, OSTM1, LINC00222, NOP14-AS1, NOP14, LOC284788, SCP2D1, BFSP1, DSTN, LETM1, TMED11P, RNF212, FAM53A, SLBP,
TMEM129, SPON2, TACC3, CRIPAK, LOC100130872, PCSK2, CRMP1, RGS12, ZBTB49, POLN, DOK7, GRK4, LINC01587, LAMA4, BANF2, RRBP1, LINC01091, SKP1, TXNDC15, PITX1, CATSPER3, SLC25A48, FSTL4, FAM193A, TNIP2,
MSX1, EFHB, NSD2, NSG1, PCGF3, PDE6B, OPHN1, TOR4A, ZNF876P, ZNF141, ZNF721, JAG1, RNF4, ZNF732, TENT4B, CASC16, SNX3, ARMC2, ITSN1, MLLT3, FOXA2, LOC340074, CCDC162P, LOC100287632, NUS1,
VGLL2, ASF1A, PLN, RFX6, BRD7P3, RBFOX3, RALGAPA2, PYGB, RIN2, ABHD12, LOC100130264, SCP2D1-AS1, HS3ST5, MAEA, CST5, METTL24, ADD1, WASF1, PPP2CA, TCF7, C5orf15, CYTL1, CHD1, LOC100289230, RGMB-AS1,
RGMB, LNPEP, SKIC3, RIOK2, LIX1, GLRX, ERAP1, RHOBTB3, ARSK, GPR150, RFESD, SPATA9, LINC01554, MIR583, STX18, CFAP61, SLCO4C1, PCSK1, UVSSA, LOC100422737, MGST3, PLCB4, FLRT3, SNAP25-AS1, PIGG,
PAK5, FBXL21P, LOC100133050, ST8SIA4, NKD1, AK9, MINAR2, MIR4460, MIR4633, ISOC1, MIR548B, TSPYL4, CALHM5, CALHM6, NT5DC1, COL10A1, KPNA5, ZUP1, GPRC6A, RSPH4A, FAM162B, MCM9, FOXO3, DTD1, SIRPB1,
AFG1L, ZNF423, FGFR3, CTBP1-DT, MSANTD1, MIR3936HG, SLC22A4, MIR3936, IL13, IL5, RAD50, FAM222B, LYRM7, HINT1, FAM86EP, KIF16B, VDAC1, JADE2, RWDD1, ERAP2, SLCO6A1, CFAP99, SLC24A2, GAK, SLC26A1,
IDUA, FGFRL1, FAM174A, FIG4, CHD9, FAM81B, SLC27A6, ADAMTS19, FAM184A, FRK, CALHM4, TPI1P3, TSPYL1, PDLIM4, P4HA2, IL3, MROCKI, MARCKS, HDAC2, MIR1289-2, CAST, SPTLC3, SLX4IP, HSPA4, ZCCHC10,
SHROOM1, GDF9, LEAP2, UQCRQ, SOWAHA, IL4, CCNI2, SEPTIN8, HTT, IRF1, MIR4473, NR2F1, MIR2277, SRFBP1, SNCAIP, LOX, LOC100505841, LINC01023, SNCAIP-AS3, PRRC1, C5orf63, PAM, MACIR, PPIP5K2, GIN1,
GRAMD2B, SPMIP10, PHAX, AFG2A, FGF13, CARINH, BAGE2, BAGE3, BAGE4, CTXN3, NR2F1-AS1, TRAPPC3L, GOPC, DCBLD1, IFNA7, CSF2, ACSL6, IFNA10, MARCHF3, RAPGEF6, KIF3A, FBN2, AFF4, SLC22A5, FTMT,
NREP-AS1, SNORA13, EPB41L4A-AS1, EPB41L4A-AS2, STARD4, TSLP, PRDM6, SNX2, ZNF474, LOC100289673, FAM170A, CEP120, ATXN1, CDC42SE2, ALDH7A1, NUDT12, NRXN3, ZFYVE28, KCNIP1, SLC24A3, LMNB1, CSNK1G3, TRIM36, PGGT1B, CCDC112,
ARL14EPL, ATG12, CDO1, FEM1C, TMED7, TMED7-TICAM2, TICAM2, SEMA6A, AP3S1, EVC, LVRN, EVC2, FNIP1, NREP, POU5F2, SLC25A46, CHSY3, LINC00992, PPIC, DSE, SYNDIG1, CPLX1, SLC12A2, SLC12A2-DT, TPTE2P1,
DCP2, WDR36, CAMK4, TMEM232, PRR16, SLC35F1, SNX24, YTHDC2, TSSK1B, STX18-AS1, ZNF608, MIR548AJ2, DGKQ, TMEM175, SLF1, HSD17B4, DTWD2, MEGF10, KCNN2, RAB9BP1, NRP1, MIR4474, SOX5, IFNA16, MAN2A1,
FER, XG, MIR491, CEP85L, SCML4, SOBP, ROS1, LINC02880, STARD4-AS1, CTBP1, DAZ2, ARB2A, SMG8, EPB41L4A, EFNA5, IFNA17, APC, PRR11, MIR301A, LHFPL3, MCTP1, ZNF595, MIR454, SKA2, PLCB1,
DMXL1, KHDRBS2, ELL2, ELAVL2, MTMR4, SEPTIN4, PPM1E, FBXL17, PJA2, ZNF718, IL1RAP, IFNA5, RAD51C, IFNA14, IFNA4, COMMD10, CUEDC1, OR52N1, OR52N5, OR4D1, MSX2P1, MIR142, MIR4736, DYNLL2, VEZF1,
SRSF1, REEP5, KLHL9, HACD4, TEX14, TRIM37, TSPOAP1-AS1, SUPT4H1, OR4D2, MRPS23, EPHA1-AS1, IFNA6, IFNA13, IFNA2, KIAA0825, IFNB1, RNU6-71P, DERL1, IFNA21, HSF5, LPO, MKS1, EPX, PUS7, IFNW1,
HAS2-AS1, HAS2, TNFAIP8, SRP19, SLC25A19, IFNA22P, CT45A1, RPS6KA2, MIR3186, RNF43, MPO, TSPOAP1, GGA3, LOC100287042, MRPS7, MIF4GD, MTBP, COL14A1, TSEN54, CASKIN2, TMEM94, MIR3678, LLGL2, MIR4740, RIMS2,
FAAP100, NUP85, SUMO2, MRPL13, MCC, TMEM105, LINC00482, METTL23, JMJD6, MIR636, SRSF2, ST6GALNAC1, ST6GALNAC2, BAHCC1, FSCN2, ACTG1, PRIM2, NT5C, ARMC7, SIDT1, CDR2L, HID1, USH1G, OTOP2, KCTD2,
FDXR, GRIN2C, ZHX2, GRB2, CHMP6, RHBDF2, PRPSAP1, UBALD2, SNORD1B, SNORD1A, SNHG16, SNORD1C, BAIAP2-DT, MIR3615, NHERF1, NAT9, CD300LF, AANAT, SPHK1, EIF4A3, CBX4, CCDC40, SYNGR2, AFMID, TK1,
IL40, BIRC5, TMEM235, MIR4739, ENPP7, SMIM5, RECQL5, HOMER2, SOCS3, FBF1, FOXJ1, JPT1, SLC16A5, MRPL58, ATP5PD, OTOP3, FADS6, SLC38A12, IFNA8, MXRA7, PRCD, CYGB, CT45A3, CT45A2, TRIM47,
ERLN, RAB37, FLJ45079, UBE2O, ZNF281, SGSH, CCDC137, OXLD1, PDE6G, TSPAN10, GAA, CARD14, CBX8, DDX59, TMC6, TMC8, NPLOC4, ENGASE, H3-3B, TNRC6C, TRIM65, MRPL38, RNF157-AS1, RNF157, IFNA1,
HOXD4, MIR10B, HAGLR, HOXD1, HOXD3, GRM7, TEPSIN, NDUFAF8, MIR338, MIR3065, MIR1250, MIR657, ZACN, GALR2, EXOC7, ZBED6, EVPL, CDK3, ADORA1, MOCS2, LOC257396, LINC00260, LAX1, SNORA77, CYB5R1,
BTG2-DT, BTG2, CHI3L1, CHIT1, RABIF, ADIPOR1, TMEM183A, KLHL12, ASCL5, SAP30BP, MIR4730, ENDOV, ZC3H11A, UNC13D, MIR31, FMOD, CFHR2, OPTC, PRELP, MIR181B1, MIR181A1, CCNQP1, ARL16, SLC26A11, BCAS1,
CBX2, LINC01116, MIR1246, KIF14, MIR4738, UNK, MIR1258
